Organism: Rattus norvegicus
Source: Reactome, Enrichment Map gene sets
Note: members projected from human orthologs

Genes (5):
Khdrbs1, Khdrbs2, Khdrbs3, Ptk6, Sfpq

Pathway: PTK6 Regulates Proteins Involved in RNA Processing
Identifier: 10186721
